GOBP_NEGATIVE_REGULATION_OF_DOPAMINE_METABOLIC_PROCESS
Mus musculus, MSigDB 2026.2.Mm, GO biological process

negative regulation of dopamine metabolic process

Exact source: GO:0045963

Members (5):
- Comt (catechol-O-methyltransferase)
- Htr2c (5-hydroxytryptamine (serotonin) receptor 2C)
- Itgam (integrin alpha M)
- Nt5dc2 (5'-nucleotidase domain containing 2)
- Snca (synuclein, alpha)
